microRNA: mmu-miR-148a-5p
Species: Mus musculus
Database: DIANA-TarBase v9

Targets supported by HITS-CLIP (161):
Lpcat2, Gpaa1, Top2b, Trim14, Mlst8, Prkcsh, Hnrnpk, Map3k2, Gga3, Apbb1ip, Arid2, Pcm1, Oas3, Manf, Ncoa1, Tnrc6a, Wipf1, Os9, Kmt5b, Kmt2a, Sf1, Pdk1, Pcyt1a, BC005537, Kctd9,
Sema7a, Abca1, Erbin, Actr2, Rnf213, Dpy19l4, Zbtb34, Cap1, Rap2a, Fam111a, Ctsa, Pik3ca, Cbfb, Ell2, Runx1, Slc39a6, Slc25a5, Hif1a, Pitpna, Slx4ip, Rock2, Suz12, Ralgapa2, Kdm4a, Myof,
Tmem168, Arpc4, Dst, Dync1h1, Lrp6, Ppp3ca, Ncapg2, Afdn, Heatr5a, Adcy7, Dpysl2, Specc1, Cpeb4, Ddx3y, Pum2, Sdad1, Ginm1, Riok3, Birc6, Golph3, Kif13b, Prkch, Larp4b, Rreb1, Anp32b,
Isoc1, Cd44, Rbm47, Prr14l, Vav3, Cggbp1, Degs1, Zfp281, Pdlim5, Bltp2, Atxn7l1, Klf6, Cct5, Hmox1, Xpo4, Bmpr2, Eif3a, Cert1, Zbtb33, Kmt2d, Rnf103, Hsp90b1, Ranbp2, Slc72a1, Usp8,
Pkn2, Picalm, Nsd3, Mcl1, Zfp263, Commd10, Dyrk2, Nfat5, Prkrip1, Ino80d, Secisbp2l, Ankrd28, Tlnrd1, Ankhd1, Akap9, Sptbn1, Parp3, Tbk1, Ywhae, Slc5a3, Usp34, Ash1l, Spart, Cept1, Nrp2,
Wdhd1, Snrnp200, Kif21b, Mapre1, Fam117b, Celf2, Tnrc6b, Ubp1, Yars1, Ybx1, Zc3h4, Trpc4ap, Tagln2, Bcl2l1, Xrn1, Atp13a3, Ctnnd1, Dnajb14, Zfp236, Tet3, Inpp4b, Cntrl, Huwe1, Peak1, Slc38a2,
Msl2, Gnb1, Nckap1l, Ppp6r1, Srcap, Tmed7, Prkaa1, Aip, Mbnl1, Lrp1, G3bp2
